NELFCD (negative elongation factor complex member C/D)
Homo sapiens, TFLink, small-scale evidence

Targets (3):
- CCND1 (cyclin D1): inferred by curator [TRRUST]; PMID 20735431, 29087512
- CDKN1A (cyclin dependent kinase inhibitor 1A): inferred by curator [TRRUST]; PMID 20735431, 29087512
- CTNNB1 (catenin beta 1): inferred by curator [TRRUST]; PMID 20735431, 29087512
